# endpoints

Organism: Homo sapiens
Source: Harmonizome dataset GeneRIF Biological Term Annotations
Set type: biological term
Association: gene-biological term associations from literature-supported statements describing functions of genes
Measurement: association by literature curation

Genes (12):
CRP, CYP1A2, CYP2B6, CYP3A4, FGF1, HLA-E, KLK3, NF2, NPPB, SCN5A, TNF, TNNI3
